Organism: Homo sapiens
Source: Harmonizome dataset HPO Gene-Disease Associations
Set type: phenotype
Association: gene-phenotype associations by mapping disease genes to disease phenotypes
Measurement: association by data aggregation

Genes (18):
- BEST1 (bestrophin 1)
- BFSP1 (beaded filament structural protein 1)
- CRYBA1 (crystallin beta A1)
- CRYBA4 (crystallin beta A4)
- CRYBB1 (crystallin beta B1)
- CRYBB2 (crystallin beta B2)
- CRYBB3 (crystallin beta B3)
- CRYGC (crystallin gamma C)
- FTL (ferritin light chain)
- GJA3 (gap junction protein alpha 3)
- GJA8 (gap junction protein alpha 8)
- HSF4 (heat shock transcription factor 4)
- MAF (MAF bZIP transcription factor)
- NHS (NHS actin remodeling regulator)
- OCRL (OCRL inositol polyphosphate-5-phosphatase)
- SEC23A (SEC23 homolog A, COPII component)
- VIM (vimentin)
- WFS1 (wolframin ER transmembrane glycoprotein)

Gene set: zonular cataract
Zonular cataracts are defined to be cataracts that affect specific regions of the lens. (Human Phenotype Ontology, HP_0010920)
Link: http://compbio.charite.de/hpoweb/showterm?id=HP:0010920
